nucleus taeniae
Danio rerio, Alliance of Genome Resources curated wild-type expression

Telencephalic nucleus which is located immediately ventral to the caudal zone of dorsal telencephalon. From Neuroanatomy of the Zebrafish Brain.

Identifier: ZFA:0000246
Parent terms: is a telencephalic nucleus; part of dorsal telencephalon
Aspect: zebrafish anatomy

Genes expressed here (1):
- creb1a (cAMP responsive element binding protein 1a): (Adult, immunohistochemistry) PMID:17531969
